autosomal recessive congenital indifference to pain
Homo sapiens, Alliance of Genome Resources disease annotations

A neuropathy characterized by complete absence of pain perception with no impairment of other sensory, motor, or autonomic modalities that has material basis in homozygous or compound heterozygous loss-of-function mutation in the SCN9A gene on chromosome 2q24. Hyposmia or anosmia is also common.

Identifier: DOID:0070688
Synonyms: asymbolia for pain; CHANNELOPATHY-ASSOCIATED CONGENITAL INSENSITIVITY TO PAIN, AUTOSOMAL RECESSIVE; CIP; Congenital Analgesia, Autosomal Recessive; congenital indifference to pain, autosomal recessive
Parent terms: is a autosomal recessive disease; is a neuropathy; is a Channelopathies; is a Congenital Pain Insensitivity
Evidence codes: IAGP association of genotype and phenotype

Associated genes (1):
- SCN9A (sodium voltage-gated channel alpha subunit 9): implicated, IAGP
